# NONHSAG017075

Organism: Homo sapiens
Source: miEAA, NPInter precursor

microRNAs (11):
hsa-mir-137, hsa-mir-148a, hsa-mir-148b, hsa-mir-181c, hsa-mir-181d, hsa-mir-196a-2, hsa-mir-216b, hsa-mir-29c, hsa-mir-30c-1, hsa-mir-32, hsa-mir-6807
